# glucan 1,4-alpha-glucosidase activity

Organism: Xenopus laevis
Source: Gene Ontology annotations
Aspect: molecular function
Evidence codes: IEA electronic annotation

Catalysis of the hydrolysis of terminal (1->4)-linked alpha-D-glucose residues successively from non-reducing ends of the chains with release of beta-D-glucose.

Genes annotated directly (1):
- gabpb2.S (GA binding protein transcription factor subunit beta 2 S homeolog): enables, IEA

Identifier: GO:0004339
Synonyms: glucoamylase activity
Parent terms: is a alpha-glucosidase activity
